# spinal cord oligodendrocyte cell fate specification (GO:0021530)

Organism: Mus musculus
Source: miEAA, GO Annotations indirect mature

microRNAs (3):
- mmu-miR-369-3p
- mmu-miR-374b-5p
- mmu-miR-7b-5p
